Organism: Homo sapiens
Source: miEAA, GO Annotations indirect mature

microRNAs (2):
hsa-miR-181a-5p, hsa-miR-335-5p

microRNA set: trace-amine receptor activity (GO:0001594)
